glycoprotein 6-alpha-L-fucosyltransferase activity
Rattus norvegicus, Gene Ontology annotations

Catalysis of the reaction: N(4)-{N-acetyl-beta-D-glucosaminyl-(1->2)-alpha-D-mannosyl-(1->3)-[N-acetyl-beta-D-glucosaminyl-(1->2)-alpha-D-mannosyl-(1->6)]-beta-D-mannosyl-(1->4)-N-acetyl-beta-D-glucosaminyl-(1->4)-N-acetyl-beta-D-glucosaminyl}-L-asparagine + GDP-L-fucose = N(4)-{N-acetyl-beta-D-glucosaminyl-(1->2)-alpha-D-mannosyl-(1->3)-[N-acetyl-beta-D-glucosaminyl-(1->2)-alpha-D-mannosyl-(1->6)]-beta-D-mannosyl-(1->4)-N-acetyl-beta-D-glucosaminyl-(1->4)-[alpha-L-fucosyl-(1->6)]-N-acetyl-beta-D-glucosaminyl}asparagine + GDP + H+.

Identifier: GO:0008424
Parent terms: is a alpha-(1->6)-fucosyltransferase activity; is a catalytic activity, acting on a glycoprotein
Aspect: molecular function
Evidence codes: IEA electronic annotation; ISO sequence orthology; ISS sequence or structural similarity

Genes annotated directly (1):
- Fut8 (fucosyltransferase 8): enables, IEA; ISS; ISO
